Fetal chylothorax
Homo sapiens, Human Phenotype Ontology gene annotations

The presence of chyle (a type of lipid-rich lymph) in the pleural space (the space surrounding the lung) as observed in a fetus.

Identifier: HP:0025677
Parent terms: is a Fetal pleural effusion

Genes with this phenotype in their diseases (1):
- MDFIC (MyoD family inhibitor domain containing): lymphatic malformation 12 (OMIM:620014, 6/6)
